Organism: Homo sapiens
Source: Probes & Drugs

Targets (5):
- FECH (ferrochelatase): inhibitor; biochemical pActivity 5.68
- PLK1 (polo like kinase 1): inhibitor; biochemical pActivity 5.95; cellular pActivity 7.12
- PIK3CD (phosphatidylinositol-4,5-bisphosphate 3-kinase catalytic subunit delta): inhibitor; biochemical pActivity 6.92
- IARS1 (isoleucyl-tRNA synthetase 1): inhibitor; biochemical pActivity 5.7
- NQO1 (NAD(P)H quinone dehydrogenase 1): inhibitor; biochemical pActivity 5.7

Compound: CAY10575
